Matrix metalloproteinase-9 (MMP-9)
Therapeutic Target Database, clinical trial target

Gene: MMP9
Synonyms: Matrix metalloproteinase 9; GELB; CLG4B; 92 kDa type IV collagenase; 92 kDa gelatinase
Class: Peptidase
EC number: EC 3.4.24.35
Function: Could play a role in bone osteoclastic resorption. Cleaves KiSS1 at a Gly-|-Leu bond. Cleaves type IV and type V collagen into large C-terminal three quarter fragments and shorter N-terminal one quarter fragments. Degrades fibronectin but not laminin or Pz-peptide. May play an essential role in local proteolysis of the extracellular matrix and in leukocyte migration.

Drugs by highest clinical status
Phase 3: DP-b99 (inhibitor); GS-5745 (modulator); Andecaliximab; Curcumin (inhibitor)
Phase 1/2: BLZ-100 (inhibitor)
Phase 1: Neovastat (inhibitor)
Patented: PMID29130358-Compound-Figure17(13) (inhibitor); PMID29130358-Compound-Figure17(12) (inhibitor); PMID29130358-Compound-Figure17(10) (inhibitor); PMID29130358-Compound-SB-3CT (inhibitor); PMID29130358-Compound-Figure17(11) (inhibitor); PMID29130358-Compound-Figure13(4) (inhibitor); PMID29130358-Compound-LonimacranthoideVII (inhibitor); PMID29130358-Compound-Figure18(14a) (inhibitor)
Discontinued in Phase 2: Galarubicin (inhibitor); RS-130830 (inhibitor); GM6001 (inhibitor)
Preclinical: DX-2802
Terminated: CT-1746 (modulator); CDP-845 (modulator); RO-319790 (inhibitor); SC-44463 (inhibitor)
Investigative: 2-Amino-N,3,3-Trimethylbutanamide (inhibitor); PMID15055993C1a (inhibitor); Carboxylated glucosamine (inhibitor); Methotrexate gamma-L-phenylalaninehydroxamic acid (inhibitor); 5-Methyl-5-phenyl-pyrimidine-2,4,6-trione (inhibitor); ARP100 (inhibitor); Ro 28-2653 (inhibitor); Methotrexate gamma-L-proline-hydroxamic acid (inhibitor); PMID23631440C29e (inhibitor); 5-(4-Phenoxy-phenyl)-pyrimidine-2,4,6-trione (inhibitor); Methotrexate gamma-hydroxamic acid (inhibitor); 2-(4'-chloro-biphenyl-4-sulfonyl)-pentanoic acid (inhibitor); 5-Hexyl-5-phenyl-pyrimidine-2,4,6-trione (inhibitor); 5-Biphenyl-4-yl-5-hexyl-pyrimidine-2,4,6-trione (inhibitor); Roche 28-2653 (inhibitor); N-hydroxy-3-(2-oxo-2H-chromen-3-yl)propanamide (inhibitor); 2-(biphenyl-4-ylsulfonamido)pentanedioic acid (inhibitor); N-hydroxy-2,3-bis(phenylsulfonamido)propanamide (inhibitor); N-hydroxy-3-(6-methoxy-2-oxo-2H-chromen-3-yl) (inhibitor); 3-(4-Phenylethynylbenzoyl)nonanoic acid (inhibitor); Folate gamma-hydroxamic acid (inhibitor); 4-amino-3-(4-(hexyloxy)phenyl)-4-oxobutanoic acid (inhibitor); 5-Biphenyl-4-yl-5-ethyl-pyrimidine-2,4,6-trione (inhibitor); (+/-)5-(biphenyl-4-yl)-3-hydroxypentanoic acid (inhibitor); 3-(4-(2-phenylethynyl)benzoyl)pentanoic acid (inhibitor); UK-356618 (inhibitor); Ro-37-9790 (inhibitor); 2-(Biphenyl-4-ylsulfonyl)N-hydroxybenzamide (inhibitor); SL422 (inhibitor); [2-(Biphenyl-4-sulfonyl)phenyl]acetic Acid (inhibitor); N-Hydroxy-2-(4-phenoxy-benzenesulfonyl)benzamide (inhibitor); SR-973 (inhibitor); IK-862 (inhibitor); MMI270 (inhibitor)
